Phenotype: Ectopic pregnancy
Species: Homo sapiens
Database: Human Phenotype Ontology gene annotations
Description: A pregnancy in which the fertilized egg inserts in a location outside of the main cavity of the uterus (usually in the Fallopian tube).
Identifier: HP:0031456
Parent terms: is a Pregnancy history

Genes with this phenotype in their diseases (53):
- BRWD1 (bromodomain and WD repeat domain containing 1): Primary ciliary dyskinesia (ORPHA:244, occasional)
- CCDC39 (coiled-coil domain 39 molecular ruler complex subunit): Primary ciliary dyskinesia (ORPHA:244, occasional)
- CCDC40 (coiled-coil domain 40 molecular ruler complex subunit): Primary ciliary dyskinesia (ORPHA:244, occasional)
- CCNO (cyclin O): Primary ciliary dyskinesia (ORPHA:244, occasional)
- CFAP221 (cilia and flagella associated protein 221): Primary ciliary dyskinesia (ORPHA:244, occasional)
- CFAP298 (cilia and flagella associated protein 298): Primary ciliary dyskinesia (ORPHA:244, occasional)
- CFAP300 (cilia and flagella associated protein 300): Primary ciliary dyskinesia (ORPHA:244, occasional)
- CFAP74 (cilia and flagella associated protein 74): Primary ciliary dyskinesia (ORPHA:244, occasional)
- CLXN (calaxin): Primary ciliary dyskinesia (ORPHA:244, occasional)
- DAW1 (dynein assembly factor with WD repeats 1): Primary ciliary dyskinesia (ORPHA:244, occasional)
- DNAAF1 (dynein axonemal assembly factor 1): Primary ciliary dyskinesia (ORPHA:244, occasional)
- DNAAF11 (dynein axonemal assembly factor 11): Primary ciliary dyskinesia (ORPHA:244, occasional)
- DNAAF19 (dynein axonemal assembly factor 19): Primary ciliary dyskinesia (ORPHA:244, occasional)
- DNAAF2 (dynein axonemal assembly factor 2): Primary ciliary dyskinesia (ORPHA:244, occasional)
- DNAAF3 (dynein axonemal assembly factor 3): Primary ciliary dyskinesia (ORPHA:244, occasional)
- DNAAF4 (dynein axonemal assembly factor 4): Primary ciliary dyskinesia (ORPHA:244, occasional)
- DNAAF5 (dynein axonemal assembly factor 5): Primary ciliary dyskinesia (ORPHA:244, occasional)
- DNAAF6 (dynein axonemal assembly factor 6): Primary ciliary dyskinesia (ORPHA:244, occasional)
- DNAH1 (dynein axonemal heavy chain 1): Primary ciliary dyskinesia (ORPHA:244, occasional)
- DNAH11 (dynein axonemal heavy chain 11): Primary ciliary dyskinesia (ORPHA:244, occasional)
- DNAH5 (dynein axonemal heavy chain 5): Primary ciliary dyskinesia (ORPHA:244, occasional)
- DNAH7 (dynein axonemal heavy chain 7): Primary ciliary dyskinesia (ORPHA:244, occasional)
- DNAH9 (dynein axonemal heavy chain 9): Primary ciliary dyskinesia (ORPHA:244, occasional)
- DNAI1 (dynein axonemal intermediate chain 1): Primary ciliary dyskinesia (ORPHA:244, occasional)
- DNAI2 (dynein axonemal intermediate chain 2): Primary ciliary dyskinesia (ORPHA:244, occasional)
- DNAJB13 (DnaJ heat shock protein family (Hsp40) member B13): Primary ciliary dyskinesia (ORPHA:244, occasional)
- DNAL1 (dynein axonemal light chain 1): Primary ciliary dyskinesia (ORPHA:244, occasional)
- DRC1 (dynein regulatory complex subunit 1): Primary ciliary dyskinesia (ORPHA:244, occasional)
- DRC2 (dynein regulatory complex subunit 2): Primary ciliary dyskinesia (ORPHA:244, occasional)
- DRC4 (dynein regulatory complex subunit 4): Primary ciliary dyskinesia (ORPHA:244, occasional)
- FOXJ1 (forkhead box J1): Primary ciliary dyskinesia (ORPHA:244, occasional)
- GAS2L2 (growth arrest specific 2 like 2): Primary ciliary dyskinesia (ORPHA:244, occasional)
- HYDIN (HYDIN axonemal central pair apparatus protein): Primary ciliary dyskinesia (ORPHA:244, occasional)
- LRRC56 (leucine rich repeat containing 56): Primary ciliary dyskinesia (ORPHA:244, occasional)
- MCIDAS (multiciliate differentiation and DNA synthesis associated cell cycle protein): Primary ciliary dyskinesia (ORPHA:244, occasional)
- NEK10 (NIMA related kinase 10): Primary ciliary dyskinesia (ORPHA:244, occasional)
- NME5 (NME/NM23 family member 5): Primary ciliary dyskinesia (ORPHA:244, occasional)
- NME8 (NME/NM23 family member 8): Primary ciliary dyskinesia (ORPHA:244, occasional)
- ODAD1 (outer dynein arm docking complex subunit 1): Primary ciliary dyskinesia (ORPHA:244, occasional)
- ODAD2 (outer dynein arm docking complex subunit 2): Primary ciliary dyskinesia (ORPHA:244, occasional)
- ODAD3 (outer dynein arm docking complex subunit 3): Primary ciliary dyskinesia (ORPHA:244, occasional)
- ODAD4 (outer dynein arm docking complex subunit 4): Primary ciliary dyskinesia (ORPHA:244, occasional)
- OFD1 (OFD1 centriole and centriolar satellite protein): Primary ciliary dyskinesia (ORPHA:244, occasional)
- RPGR (retinitis pigmentosa GTPase regulator): Primary ciliary dyskinesia (ORPHA:244, occasional)
- RSPH1 (radial spoke head component 1): Primary ciliary dyskinesia (ORPHA:244, occasional)
- RSPH3 (radial spoke head 3): Primary ciliary dyskinesia (ORPHA:244, occasional)
- RSPH4A (radial spoke head component 4A): Primary ciliary dyskinesia (ORPHA:244, occasional)
- RSPH9 (radial spoke head component 9): Primary ciliary dyskinesia (ORPHA:244, occasional)
- SPAG1 (sperm associated antigen 1): Primary ciliary dyskinesia (ORPHA:244, occasional)
- SPEF2 (sperm flagellar and cilia associated 2): Primary ciliary dyskinesia (ORPHA:244, occasional)
- STK36 (serine/threonine kinase 36): Primary ciliary dyskinesia (ORPHA:244, occasional)
- TTC12 (tetratricopeptide repeat domain 12): Primary ciliary dyskinesia (ORPHA:244, occasional)
- ZMYND10 (zinc finger MYND-type containing 10): Primary ciliary dyskinesia (ORPHA:244, occasional)
